intraciliary transport particle
Canis lupus familiaris, Gene Ontology annotations

A nonmembrane-bound oligomeric protein complex that participates in bidirectional transport of molecules (cargo) along axonemal microtubules.

Identifier: GO:0030990
Synonyms: intraflagellar transport complex; intraflagellar transport particle
Parent terms: is a protein-containing complex
Child terms with annotated genes: intraciliary transport particle A (18); intraciliary transport particle B (17)
Aspect: cellular component
Evidence codes: IBA biological aspect of ancestor; IEA electronic annotation

Genes annotated directly (1):
- IFT20 (intraflagellar transport 20): part of, IBA; IEA

Genes annotated directly: part of, IEA (6):
- IFT22 (intraflagellar transport 22)
- IFT25 (intraflagellar transport 25)
- IFT80 (intraflagellar transport 80)
- IFT81 (intraflagellar transport 81)
- IFT88 (intraflagellar transport 88)
- TTC30A (tetratricopeptide repeat domain 30A)

Further genes annotated to more specific terms (18):
- LOC119869086 (tetratricopeptide repeat protein 21B-like)
- IFT57 (intraflagellar transport 57)
- IFT172 (intraflagellar transport 172)
- IFT56 (intraflagellar transport 56)
- IFT74 (intraflagellar transport 74)
- UBXN10 (UBX domain protein 10)
- WDR35 (WD repeat domain 35)
- TTC21B (tetratricopeptide repeat domain 21B)
- IFT43 (intraflagellar transport 43)
- TTC21A (tetratricopeptide repeat domain 21A)
- IFT27 (intraflagellar transport 27)
- IFT52 (intraflagellar transport 52)
- IFT54 (intraflagellar transport 54)
- IFT140 (intraflagellar transport 140)
- IFT122 (intraflagellar transport 122)
- IFT38 (intraflagellar transport 38)
- IFT46 (intraflagellar transport 46)
- WDR19 (WD repeat domain 19)
